Disease: Colorectal Cancer 10
Species: Homo sapiens
Database: Rat Genome Database disease ontology annotations
Identifier: DOID:9009054
Synonyms: CRCS10; FAMILIAL COLORECTAL CANCER TYPE X; POLD1-related polyposis and colorectal cancer syndrome
Parent terms: is a colorectal cancer
Evidence codes: IAGP association of genotype and phenotype; ISO sequence orthology

Genes annotated directly (12):
- ATM (ATM serine/threonine kinase): IAGP from ClinVar PMID:10234507; IAGP from ClinVar PMID:11443540; IAGP from ClinVar PMID:11897822; 9 more
- BMPR1A (bone morphogenetic protein receptor type 1A): IAGP from ClinVar PMID:25741868
- BRCA2 (BRCA2 DNA repair associated): IAGP from ClinVar PMID:12920083; IAGP from ClinVar PMID:17100994; IAGP from ClinVar PMID:25741868
- C11orf65 (chromosome 11 open reading frame 65): IAGP from ClinVar PMID:17968022; IAGP from ClinVar PMID:25741868
- CHEK2 (checkpoint kinase 2): IAGP from ClinVar PMID:22006311; IAGP from ClinVar PMID:25741868
- EXOC4 (exocyst complex component 4): IAGP from ClinVar PMID:25741868
- MUTYH (mutY DNA glycosylase): IAGP from ClinVar PMID:15366000; IAGP from ClinVar PMID:15761860
- MYD88 (MYD88 innate immune signal transduction adaptor): ameliorates, ISO PMID:33177648
- NPAT (nuclear protein, coactivator of histone transcription): IAGP from ClinVar PMID:25741868
- POLD1 (DNA polymerase delta 1, catalytic subunit): IAGP from ClinVar; IAGP from OMIM; IAGP from ClinVar PMID:10074927; 26 more
- POLE (DNA polymerase epsilon, catalytic subunit): IAGP from ClinVar PMID:23230001; IAGP from ClinVar PMID:24033266; IAGP from ClinVar PMID:25741868
- RPS20 (ribosomal protein S20): IAGP from ClinVar; IAGP from ClinVar PMID:25741868
